Organism: Pseudomonas aeruginosa PAO1
Source: Gene Ontology annotations
Aspect: cellular component
Evidence codes: IBA biological aspect of ancestor; IEA electronic annotation

Genes annotated directly (6):
- PA2840 (ATP-dependent RNA helicase): colocalizes with, IBA
- rplD (50S ribosomal protein L4): is active in, IBA | located in, IEA
- rplM (50S ribosomal protein L13): is active in, IBA | located in, IEA
- rpsG (30S ribosomal protein S7): is active in, IBA
- rpsL (30S ribosomal protein S12): is active in, IBA | located in, IEA
- sspB (ClpXP protease specificity-enhancing factor): is active in, IBA

Genes annotated directly: located in, IEA (47):
- rplV (50S ribosomal protein L22)
- rplW (50S ribosomal protein L23)
- rplK (50S ribosomal protein L11)
- rplI (50S ribosomal protein L9)
- rplP (50S ribosomal protein L16)
- rplX (50S ribosomal protein L24)
- PA3600 (50S ribosomal protein L36)
- rpsM (30S ribosomal protein S13)
- PA4671 (50S ribosomal protein L25/general stress protein Ctc)
- rplU (50S ribosomal protein L21)
- rplT (50S ribosomal protein L20)
- rpsO (30S ribosomal protein S15)
- rpsR (30S ribosomal protein S18)
- rpsJ (30S ribosomal protein S10)
- rpmE (50S ribosomal protein L31)
- rpmJ1
- PA3601 (50S ribosomal protein L31 type B)
- rpmB (50S ribosomal protein L28)
- rpsT (30S ribosomal protein S20)
- rplS (50S ribosomal protein L19)
- rpsE (30S ribosomal protein S5)
- rplE (50S ribosomal protein L5)
- rpsP (30S ribosomal protein S16)
- rpsI (30S ribosomal protein S9)
- rpsF (30S ribosomal protein S6)
- rplB (50S ribosomal protein L2)
- rimM
- rpsN (30S ribosomal protein S14)
- rpsS (30S ribosomal protein S19)
- rpmC (50S ribosomal protein L29)
- rplR (50S ribosomal protein L18)
- rpsH (30S ribosomal protein S8)
- rpsK (30S ribosomal protein S11)
- rpmG (50S ribosomal protein L33)
- rplF (50S ribosomal protein L6)
- rpmH (50S ribosomal protein L34)
- rpsQ (30S ribosomal protein S17)
- rplN (50S ribosomal protein L14)
- rpmI (50S ribosomal protein L35)
- rpsA (30S ribosomal protein S1)
- rpsU (30S ribosomal protein S21)
- rpmA (50S ribosomal protein L27)
- rplC (50S ribosomal protein L3)
- rpsB (30S ribosomal protein S2)
- rplL (50S ribosomal protein L7/L12)
- rplQ (50S ribosomal protein L17)
- rplO (50S ribosomal protein L15)

Complexes and other annotated entities (11):
- PAO1 bacterial LSU rRNA: located in, IEA
- PAO1 partial 16S ribosomal RNA: located in, IEA
- PAO1 5S ribosomal RNA: located in, IEA
- 16S ribosomal RNA from Pseudomonas aeruginosa PAO1 (PDB 8CD1, chain a): located in, IEA
- 23S ribosomal RNA from Pseudomonas aeruginosa PAO1 (PDB 8CD1, chain A): located in, IEA
- 23S ribosomal RNA from Pseudomonas aeruginosa PAO1 (PDB 7UNV, chain A): located in, IEA
- 23S ribosomal RNA from Pseudomonas aeruginosa PAO1 (PDB 8RWG, chain A): located in, IEA
- 5S ribosomal RNA from Pseudomonas aeruginosa PAO1 (PDB 8RWG, chain C): located in, IEA
- PAO1 16S ribosomal RNA: located in, IEA
- PAO1 Bacterial large subunit ribosomal RNA: located in, IEA
- 5S ribosomal RNA from Pseudomonas aeruginosa PAO1 (PDB 7UNV, chain B): located in, IEA

Further genes annotated to more specific terms (6):
- rpsD (30S ribosomal protein S4)
- rpmD (50S ribosomal protein L30)
- rplA (50S ribosomal protein L1)
- rpsC (30S ribosomal protein S3)
- rplJ (50S ribosomal protein L10)
- rpmF (50S ribosomal protein L32)

GO term: ribosome
An intracellular organelle, about 200 A in diameter, consisting of RNA and protein. It is the site of protein biosynthesis resulting from translation of messenger RNA (mRNA). It consists of two subunits, one large and one small, each containing only protein and RNA. Both the ribosome and its subunits are characterized by their sedimentation coefficients, expressed in Svedberg units (symbol: S). Hence, the prokaryotic ribosome (70S) comprises a large (50S) subunit and a small (30S) subunit, while the eukaryotic ribosome (80S) comprises a large (60S) subunit and a small (40S) subunit. Two sites on the ribosomal large subunit are involved in translation, namely the aminoacyl site (A site) and peptidyl site (P site). Ribosomes from prokaryotes, eukaryotes, mitochondria, and chloroplasts have characteristically distinct ribosomal proteins.
Identifier: GO:0005840
Parent terms: is a intracellular membraneless organelle
Child terms with annotated genes: cytosolic ribosome (45); ribosomal subunit (51)
